Small Fiber Neuropathy
Homo sapiens, Harmonizome dataset DisGeNET Gene-Disease Associations

Link: https://www.disgenet.org/browser/0/1/0/C3276706
Set type: disease
Association: gene-disease associations curated from genetic association studies
Measurement: genetic association by data aggregation from genome-wide association and other genetic association studies

Genes (34):
ABCA4, AGRP, ARTN, CTRL, CXCL8, FGF3, FGFR3, GAP43, GDAP1, GLA, GNA12, GNAO1, HLA-DQB1, HLA-DQB2, IL10, IL6, NELL1, NRP1, PGP, RPS6KB1, SCN10A, SCN11A, SCN9A, SEMA3A, SFN,
SNCA, TGFB1, TNF, TNFRSF1A, TRIM21, TRPA1, TRPV1, TTR, URI1
